Set: PMC4924856-pone.0157768.s010.xls-48h Vs 0H Dn 0 6-Gene Symbol
Species: Homo sapiens
Database: Enrichr library Rummagene signatures
Study: PMC4924856
Set type: gene sets mined from supplementary tables of open-access papers
Resource: https://rummagene.com/

Labelled down (655):
AACS, ABCA12, ABCA13, ABCA5, ABCC4, ABCC9, ABHD12, ABI1, ACBD7, ACSBG2, ACSL5, ACSS3, ACTR3B, ADAMTS1, ADAMTSL1, ADAT1, ADCYAP1, ADGRB1, ADGRL2, ADH1A, ADH1B, ADH1C, ADIPOQ, ADIPOR1, AFAP1,
AGPAT5, AK1, AK5, AKAP12, AKAP8, ALDH1A2, ALG13, ALG3, AMD1, AMFR, AMMECR1, ANGPTL1, ANK3, ANKRD24, ANKRD46, ANO5, ANP32E, APBA1, APBB2, AQP5, AQP7, AQP7B, AQP7P3, ARFGEF3, ARG2,
ARHGAP12, ARHGAP42, ARID2, ARID4B, ARL2BP, ASB18, ASPN, ATF6, ATP11A, ATP13A4, ATP13A5, ATP2A3, ATP2B1, ATP2B4, ATP5F1C, ATP5MC1, ATP5MF, ATP6V0D2, ATP6V1A, ATP6V1C2, ATP8B1, ATXN7L1, AUTS2, AVL9, BABAM1,
BAP1, BCAS1, BCHE, BCL11A, BCOR, BLOC1S4, BLVRA, BMP7, BPTF, BRD8, BRWD1, C1QTNF6, C2CD5, C4A, C4B, C4B_2, CA2, CA5B, CAB39L, CACNA1D, CACNA2D1, CALD1, CAMK1D, CAPN3, CASC3,
CASK, CASP1, CCDC148, CCDC3, CCDC71, CCDC80, CCK, CCN2, CD200R1, CD200R1L, CD81, CDC27, CDH10, CDH20, CDH4, CDH5, CDK8, CDKL2, CDR2, CDS1, CEMIP, CENPI, CENPO, CEP128, CEP170,
CEP170B, CFAP43, CFC1, CFC1B, CHD6, CHDH, CHN2, CHODL, CHRFAM7A, CHRNA7, CHRNA9, CIAO3, CLDN25, CLDN5, CLEC3B, CLGN, CLK1, CLSTN3, CMTM3, CNMD, CNST, CNTN6, COCH, COL11A1, COL12A1,
COL1A1, COL1A2, COL3A1, COL4A2, COL4A6, COL9A1, COLGALT2, COPS7B, COX19, COX7A2, COX7A2P2, CPD, CRISP2, CRISPLD1, CRYBG3, CRYZ, CSGALNACT1, CSNK1G1, CSRNP1, CSRP1, CSRP2, CSTF2, CTNNA1, CTNNAL1, CTNND2,
CTSS, CUZD1, CWH43, CXCL12, CYB5R5, CYTL1, DCLK3, DCN, DCUN1D4, DCX, DDX19B, DDX24, DDX50, DENND4A, DEPDC1, DHX30, DIPK1B, DIPK1C, DIS3L, DISP3, DLC1, DNAJC13, DNAJC18, DNAJC9, DOCK8,
DPAGT1, DPP10, DPP4, DPYSL3, DSCAM, DUSP19, DYNC1I1, DYTN, EARS2, EDNRA, EDNRB, EEIG1, EFCAB5, EFR3A, EFTUD2, EIF2B3, EIF4ENIF1, EIF4G2, EIPR1, ELAPOR2, EMC1, EMP1, ENO1, ENPP2, ENPP4,
ENTPD8, EPG5, EPHB6, EPS15, EPYC, ERLIN1, ERO1B, ESRP1, EXOSC1, EXTL3, F8, FABP3, FABP6, FAM114A1, FAM13A, FAM13C, FAM168A, FAM184A, FANCA, FAS, FBXO33, FECH, FGFR2, FGFR3, FGL1,
FHL2, FIBIN, FKBP5, FKBP9, FLI1, FN1, FOXP2, FSTL5, FYB1, FZD6, G0S2, GABBR2, GADL1, GALNT9, GBGT1, GCAT, GCLC, GGT7, GLA, GLB1, GLRA3, GNA12, GNPTAB, GPAM, GPM6B,
GPR160, GPR162, GRIK1, GSTA1, GSTA2, GSTA3, GSTA5, GTF2H4, GUCY1A2, GUSB, HACL1, HBE1, HDAC1, HDAC10, HEBP2, HES5, HESX1, HIP1R, HK3, HMOX1, HNMT, HNRNPDL, HS6ST3, HTRA3, IGDCC4,
IGFBP4, IGSF21, IL15, IL18, IL1R1, IL1RAP, IL23R, INSC, ITGA9, ITM2C, JAG1, KALRN, KBTBD8, KCNMB2, KCTD3, KDELR3, KIF14, KIF4A, KIF4B, KIT, KLF2, KMT5A, LAMA2, LAMA5, LAMB1,
LAMP2, LATS1, LCN8, LDB2, LGMN, LHFPL5, LIMCH1, LMBR1, LMCD1, LPCAT3, LPP, LRCH2, LRFN5, LRIG1, LRP2, LRRFIP1, LSM11, LUM, LY6E, MAF, MAOA, MAP2, MAP3K7, MAPK1, MAPK12,
MAST2, MBOAT2, MBP, MCF2L, MGLL, MGP, MICAL3, MICOS10-NBL1, MLST8, MMD2, MMP11, MMS22L, MOV10L1, MPRIP, MRPL3, MRPS28, MSN, MTHFR, MTM1, MTMR10, MTMR3, MTRR, MYH11, MYO3A, MYOF,
MYT1, NANS, NAT9, NBL1, NBR1, NCF4, NCOA2, NDST2, NELL2, NES, NGFR, NID1, NIPA1, NIT2, NKX6-1, NOTCH2, NR0B1, NRBP2, NRG4, NRIP3, NSDHL, NSUN3, NTM, NWD2, NXPH3,
OC90, OCLN, ODF2L, OGFRL1, OGN, OGT, OLAH, OLFML2A, OLFML2B, OPHN1, OSBPL3, OSMR, OTOA, OVCH2, OXCT1, PANK4, PAOX, PAPSS1, PAPSS2, PASK, PCDH10, PCDH9, PCSK5, PCSK7, PCYOX1,
PDCD4, PDE3B, PDGFD, PDGFRA, PDHA1, PDIA3, PEX1, PFKM, PIK3R1, PITX2, PIWIL1, PLBD1, PLEKHB1, PLEKHG1, PLK2, PLN, PLP1, PMP2, PMP22, PNISR, PNO1, POFUT2, POLA1, PPEF1, PPFIBP2,
PPL, PPM1K, PPP2R3A, PRDM4, PRDX6, PROS1, PRPF6, PRPSAP1, PRR5, PRSS23, PSEN1, PTBP2, PTH1R, PVALB, PYGB, PYROXD2, RALGAPA1, RASAL2, RASL11B, RASSF2, RASSF9, RBP7, RCBTB1, REL, RELL1,
RET, RFTN2, RGL1, RGS5, RHOG, RHOU, RIMBP2, RNF7, RPE65, RPLP2, RPP25, RPS14, RPS6KA2, RRM1, RYK, S100B, SAV1, SCLT1, SCN2A, SDC2, SDR16C5, SDR42E2, SEC23B, SEL1L3, SELENOP,
SENP8, SERPINA10, SERPIND1, SERPINF2, SERTAD2, SESN1, SHANK2, SIRT4, SLC16A10, SLC16A5, SLC22A16, SLC22A4, SLC22A7, SLC24A2, SLC24A5, SLC25A14, SLC35A5, SLC37A3, SLC39A12, SLC41A3, SLC5A1, SLC5A8, SLC6A1, SLC6A6, SLC6A9,
SLC7A10, SLC9A3, SLC9A4, SLC9B2, SLCO5A1, SLITRK4, SMPD1, SMURF1, SNCG, SNRNP200, SOD3, SORBS2, SOX11, SPARC, SPATS2L, SPICE1, SPON1, SPON2, SRI, SRPK2, SRPRA, STAT1, STEAP3, STOX1, STX18,
STX19, STYK1, SUCLG1, SUDS3, SULF1, SULT1E1, SURF4, SYNJ2, TACC2, TBC1D14, TBC1D24, TBC1D9, TCF21, TCF7L2, TECTA, TEX264, TF, TFPI2, TGDS, TGM2, THSD4, THSD7A, TIAM2, TJP3, TLK1,
TLR3, TMC1, TMC6, TMEM14A, TMEM222, TMEM229B, TMEM255B, TMEM52, TMEM63A, TMPRSS9, TMTC1, TNFSF10, TNKS, TNMD, TNPO3, TNRC6B, TOGARAM2, TOP3A, TOR1A, TRAF5, TRAFD1, TRAPPC10, TRIL, TRIM47, TSC22D3,
TST, TTC28, TTC3, TTYH2, TUBAL3, TWF2, TWIST1, TWNK, TXK, UBAP2, UBE2G2, UBP1, UFL1, UGT2A3, UMPS, UNK, UNKL, USH2A, USP42, UTRN, VCAN, VEGFC, VILL, VIPAS39, VIRMA,
VKORC1, VNN1, VPS13B, VPS13C, VPS29, VRK1, VSTM2A, VWA2, VWF, WAC, WAPL, WSCD1, WWC1, WWP2, XPO5, YLPM1, ZBTB16, ZC3H12B, ZEB2, ZFAND4, ZFC3H1, ZFP91, ZGPAT, ZIC1, ZMYM2,
ZNF236, ZNF423, ZNF462, ZNF516, ZRANB1
